# PcPV part of the periaqueductal gray

Organism: Mus musculus (genes given as human orthologs)
Source: Harmonizome dataset Allen Brain Atlas Adult Mouse Brain Tissue Gene Expression Profiles
Set type: tissue
Association: gene-tissue associations by differential expression of gene across tissues
Measurement: gene expression by in situ hybridization

High expression (690):
IKZF4, GNRHR, HSD17B6, LARP7, ARHGAP19, NEURL3, ARHGAP30, IL4I1, RTP1, KRT32, SNAP47, UBAP2, ZNF773, RWDD3, AGXT2, GMNC, SPMAP1, PREPL, RNASEH2B, METTL27, BLOC1S5, HLF, KRT71, ODAD2, ALDOC,
ATE1, SQLE, TEKT4, ZBBX, SMAP2, CIB3, FAM120B, GYS2, CCDC174, COLGALT1, RLN3, RFX7, TNFSF13, USH2A, PLEKHB2, PKD2L2, ODAD3, GPKOW, CEP128, SEPTIN3, PNLIPRP1, CFAP100, CIB2, ADAMTS16, SLC51B,
ARMCX1, CCER1, FOXJ1, MORC3, EXOSC10, CYTH2, POC1B, IP6K1, PDCD1LG2, NTN3, CREBZF, OR2B11, ANG, KRIT1, HEXD, GIMAP1-GIMAP5, IL1B, ZNF91, FBXO25, TNNT2, VPS18, ERCC5, DNAH6, B3GNT1, CASKIN1,
TMIGD1, PARPBP, NAP1L3, OR52B4, VAPB, TMED6, AMTN, CTNNA3, DNAJC27, PADI4, DPY19L2, SMCO1, PTCHD1, TMEM126A, RPL27A, PRDM2, POLE, USP35, BIRC7, GGNBP2, NRIP2, AIDA, OSBPL1A, KIDINS220, IFITM3,
RNF152, CSTF2, GALNTL5, CDKN3, SPATA18, RUNX2, NPAS1, PHLPP2, TUBGCP3, TBCD, DUSP11, LOC81691, IDUA, CR1L, DKK4, DGKQ, KIZ, PDE6C, RHBDL2, KCNK7, TBKBP1, SERTAD3, ARMC3, UBE2J1, CD69,
RAC3, CRELD1, GABBR1, LEFTY2, DKK2, THAP4, DCTN1, PSMB4, ARHGEF15, FERMT3, COMTD1, PSMB11, KIFC2, CMTM7, SRP72, MAPK8IP3, NSUN4, ASL, EIF3I, TH, PGPEP1L, SLITRK6, CDHR4, CYC1, PDCL3,
ZNF169, DNM2, NAP1L5, FLYWCH1, NHLH2, KNTC1, GCH1, JAG1, UNC80, LTAP1, ADGRV1, PIERCE1, FEM1B, GZMK, AGO3, CYP2C18, TRMT2B, SOX11, NTN4, STX7, HSPBP1, HLTF, MRPL18, NEU4, CHST9,
C4orf17, NFKB1, NIPAL3, TPH1, MOCOS, HMCN1, MAP2K3, ARFGAP2, AGO1, DGAT1, TAFA5, MTPAP, DECR2, PCED1B, CLNK, WWP2, RCN2, SETDB2, ADH4, CDADC1, TMEM126B, TRIP11, CMA1, FZD9, TRIM8,
CKAP2, DNAH5, GPM6A, TAAR5, ASAH1, DOHH, LRRC24, ARID3B, CCSER1, TSR2, PPT2, TRAF3IP2, TMEM216, DNAI3, FARSB, SLC5A9, YARS2, CGA, CCR8, JADE3, CTBP1, DDX50, ZNF879, MRPL4, DOP1B,
NKRF, GAP43, LUC7L2, ZFYVE16, TM4SF20, PPP1R3D, DNAJC17, ALG14, CACNA2D2, RPL13, DPEP2, LSM10, LIMK1, RIMOC1, CD83, MROH1, APCS, B3GAT3, CDC23, VASH1, AS3MT, YES1, CTLA4, NOTCH4, AXDND1,
OR10Q1, MEA1, NOVA1, RABL2A, PCDHA1, SPIN4, TRIM10, CRB2, NME5, AKR1B1, SPAG8, YWHAQ, RAD23B, GSPT2, C1D, GTSE1, ACTL6A, BLOC1S2, SMARCA5, IQCB1, ZSCAN26, ASCC1, USHBP1, ARRDC3, SMG6,
SOCS3, CYSLTR2, NADK, ARMC6, CREBRF, SUCO, RIIAD1, MAGEE1, NFYA, PDXK, GRIN2D, FAM3C, ABCC4, PDIA4, TK1, ANKRD52, PNOC, ITGA2B, LRAT, CSNK1G3, TSPAN10, KIAA0040, COL11A2, NUDT11, CIAO2A,
SLC25A11, PTAFR, ATP5MC3, BABAM1, EEF2KMT, DRC3, GTF3A, TTC34, TMTC4, PUM1, NCOR2, TM4SF1, VDR, ANKRD44, HINT2, PCDHA3, ZNF286A, GPRC5C, PSTPIP2, MRM3, SRI, ZNF592, USP9X, TRIP6, ABCB10,
CFAP141, MTX2, OR5AR1, VAMP2, RTL8B, BBS4, UGDH, TCEAL6, SEC24D, FXR2, PLA2G1B, ZNF616, CNTRL, DEPDC5, STRA8, OLIG1, SLC35F2, AP3M1, UPK3B, CFAP97, HPRT1, KCND3, SMARCA1, KRT12, VAMP5,
CHMP6, LRATD2, NUDT17, AP1M2, FGGY, CAPN7, CERT1, ZNF780A, LAMP3, DOK7, CEP43, HSPA5, YWHAG, KIF24, PLOD1, GJB3, CALML5, MSX1, BIRC2, HTR2C, SLC6A7, LRRCC1, CHCHD1, ERBB3, BPNT2,
SDHC, IDE, NPHS1, C20orf96, KIF27, HCRTR2, RFX6, WDR77, SNX6, CFAP20DC, FANCL, GPALPP1, DVL1, KRT76, MAP10, DCAF11, ZNRF4, FAM234B, CEP112, PRKX, ATP6V0E2, EBPL, HMX3, ATL3, INHBA,
PKD1L2, SNX29, CARMIL3, MRPL33, TMX2, RAD1, ARSK, POLR2C, ACTL7A, FAM149A, PDIA2, HDAC6, PAWR, PAX3, NR2C2, NT5C3B, MTNAP1, AKAP8, DNAJB13, PIGB, CAMSAP3, ABCA13, ZFR2, ERI1, NMNAT2,
RALYL, SNRPD1, CASTOR2, SLC29A3, PPM1N, MST1, SKIC8, ATP6V1G2, MAU2, CHORDC1, COL4A3, ATP13A1, MEMO1, PPTC7, KDELR2, RNF145, EEF1G, KRT36, ZNF692, STAU2, GATA2, NAGPA, RASSF10, UQCRQ, ADAM32,
PPM1A, CREB3, ACTL7B, MAST2, HUWE1, C9orf85, BPIFB4, HYOU1, SNRNP48, NEXN, PCDHGB7, SS18, PLAAT1, RAG2, MDM4, ATG5, GKN1, NDUFS6, SPATA31F1, SCP2D1, STARD10, POPDC2, UCN, CAMTA1, LANCL3,
SLC39A13, AGGF1, HDAC3, RCHY1, ADCY7, GPR171, THOC5, CTPS1, FAM117B, MAP3K19, CHRDL1, SHC3, TESMIN, SCAF11, PRPS1L1, E4F1, VPS52, AP3B1, VWA3A, MCRIP1, ZAN, OR3A3, MINAR2, CPSF1, EXOSC5,
NDC1, FRMD4A, OR6N1, RAD23A, ATP6V0C, CDH18, RASL11A, RPL15, ATP5PD, GALNT6, CR2, KCNG2, TMEM33, SF3A3, OR2V2, TPPP3, EPHA8, CEBPG, ZBTB4, PPP2R3A, TRIM63, ST8SIA3, LSS, COG5, FEZ2,
STARD9, BIRC6, KLF2, MVK, DOK2, APEH, ABCC5, BDH2, HSPA9, GALR2, TMEM39B, GLDN, RPL6, ELAVL3, SLC25A18, TUBGCP5, EPHA1, GCFC2, MICU2, GALNT7, IGHMBP2, TMEM41B, RCSD1, NKTR, PTCRA,
PDCD2, TMEM160, EMP1, STX5, OTOA, HDAC11, IDH1, OVGP1, CDK5, PGRMC2, ANKRD13D, AMBN, UHMK1, GBP6, ZFP57, RNF223, ELF1, MAP1S, BAP1, ZNF354B, MIS12, GNPTAB, LTBP3, THADA, HEATR1,
RBIS, OR11H6, REM1, TTC27, MKRN1, SLF1, MRPS7, NTAQ1, ITLN1, URM1, EMB, COX17, CDHR2, DYTN, XBP1, BCL10, CAPN6, DENR, OGFOD2, INTS3, HSPH1, RAB3A, CLEC7A, TSLIG1, ATP13A5,
DNLZ, ACACA, TM7SF3, NOL10, KLHDC10, ANKRD23, GLT6D1, STOX2, ZSWIM8, PATZ1, RBPMS2, DPYSL2, RNF8, SEMA4D, SCAND1, MIX23, ZNF385A, SPINDOC, FXYD3, ALDOB, MRPL1, SEPTIN12, CXCL2, ETV4, WDR26,
RPGR, NDUFB6, SNAPC1, NTSR2, EFCC1, MECP2, SETX, PLAU, FAM20B, GPR151, MTRFR, CEMIP2, USP40, MARCKSL1, PRDM9, RRM1, WIPF2, GP1BB, RNFT2, BPNT1, ATF7, NUDT2, OR2AG1, PTPN14, MASTL,
INSL6, ARHGEF39, ARRB1, ALKBH1, DDX47, NALCN, QRFPR, PPARD, VWA8, SPSB3, KANSL2, SNX5, PDAP1, ASPA, CHAT, UGT2A2, MRPL13, TTLL9, LMTK3, NDUFA9, SLC46A2, WDHD1, TEDDM1, SPTSSB, SH3GL3,
BIN3, SEMA6C, ICE2, RAB11A, POLB, OPALIN, PLTP, TEX35, HDAC8, DRC1, AXIN2, ATPAF2, CRAT, INTS8, CXXC4

Low expression (677):
CCDC42, ADRA2A, ARPP19, AUNIP, TOMM40, ITGAL, TRH, BRMS1, STX19, PLA2G4D, TDRD3, CPLX4, ACTRT2, ZNF583, PDE6H, WDR76, MYL1, DOCK5, SF3B3, BRS3, LIPI, SH3BGRL, PRP4K, ITIH4, THRSP,
RAPGEF3, ANO9, MTHFD1L, KIF11, KNG1, IL17RD, LGR4, LYG1, S100A14, REM2, PSMD10, CXCR3, DDN, B4GALT2, RPL37, SF3B5, CNKSR2, CLEC6A, RFC2, SPTLC3, MLEC, TPK1, TAP1, XYLB, ZC3H12B,
GPR34, DIPK2A, C1orf35, QPCT, TRIM54, ZC3HC1, SAMD8, GPN2, MALSU1, YOD1, SLC25A45, MTPN, SPATA19, CD4, GGT6, CLIP1, BCAS2, PPP1R14B, STARD6, GTF3C4, ROR2, NIFK, NPL, GUCA1B, C5orf47,
DVL2, EDARADD, IAPP, U2SURP, FUT1, THG1L, LRRC26, PLSCR1, ELOVL3, PSCA, C16orf86, GATA4, OAS3, OCM, METTL14, CORO1A, NLRX1, TRPM8, MST1R, MINDY2, VSX1, EIF2AK1, DEPDC1, TMEM88, CLPSL2,
GPR88, PLXND1, CD70, CYP4A11, SYNRG, PRSS22, RUNDC1, LEFTY1, PCK2, MARK2, CCL13, OR5I1, C8orf33, ZNF770, PFN4, TAC1, STARD8, GLP2R, RBM28, PRKAG3, FKBP14, SOX6, MFAP1, LOC646862, OC90,
FAIM, CCDC80, SSC4D, ANKRD40, MIDN, TNNT3, HPSE, DHX29, FAM219B, PHF3, TUFM, SLC26A4, TIPE2, ENPEP, PCDHGC5, GJA3, CCPG1, HSPB2, MS4A5, MYOC, SH2D6, OCSTAMP, NOTCH2, IFNG, TBX4,
ACER1, TGM1, FETUB, SPMIP5, DSE, PLEKHO2, GPATCH8, TAOK3, ZMYND10, GEMIN8, CD40LG, SATB2, TRIM55, TMA16, CYP4A22, PARP14, RASSF7, GGH, ACAP1, SOFU1, TAS2R4, POLR3GL, SOX30, PROCR, SCMH1,
BHLHA15, TMEM143, PLA2G2C, DIO3, TMEM234, PLAG1, VASN, SLC2A12, SLC7A6, LOC728763, MANBAL, KLC3, H2BC10, TMEM150B, KRT23, TSPAN31, KIF12, CDKN2AIP, MAPKAPK3, PLA2G10, SPEM1, XKR7, CSF2RA, NXNL2, HP,
TMCO5A, CRY1, POF1B, ADGRA2, DEPP1, EYA2, HOGA1, MAP3K1, FGD4, GABRA5, COL14A1, TBC1D22B, NME1, ZSCAN10, MZT1, SLK, INPP5B, DMP1, HOXB5, GAPDHS, CFAP96, DDX46, PTGR1, GATB, ABCA6,
FAM162B, ZNF469, RBM46, TREH, LRRC58, CFAP70, BLOC1S4, FAT4, CYP3A7, RADX, UCK2, GPR143, TSTD1, MUTYH, NCOA2, SNX7, CIZ1, INTS6L, ATF6, SPC24, JMJD4, SETD7, SERINC2, PHF21A, USP15,
C12orf56, FOSL2, CCDC154, LUM, SMYD1, SUGCT, TPX2, SNRPB2, MTMR2, DIRAS2, TERB1, PALS2, SNTA1, TCAF2, CFL1, ITPRIP, ZNF35, POU2F3, LPAR4, GANC, ANGPTL2, BABAM2, TXLNA, GYPC, GCGR,
ANKLE1, MIEN1, RPGRIP1L, MARCHF10, THAP7, ANKAR, PPP3R1, KIF16B, PSKH1, TAF1C, ESRP1, SFTPA1, TUSC2, UBA7, TBR1, NOL8, NMI, LMCD1, IFNA4, FABP6, POLR2G, GTF2F2, ITGBL1, PLA2G5, PEX10,
FMOD, NEUROD2, DPP7, RNF126, BORCS8, TBPL1, KPLCE, SLC28A1, MEGF10, GDI2, MAN2A2, ABCD2, PLA2G2D, BRD2, SPATA21, TGFBR3, ST6GALNAC6, FBXL20, IL25, ASPG, INSM2, DCUN1D3, FAM107A, SYCN, RAB39A,
MRPL55, RDH14, BRI3, CCL21, FAM124B, ARID3A, TMT1B, TATDN1, XPOT, XKR4, CCR1, CAND1, SMCR8, PTK2B, POC5, C1RL, HOXC13, NDUFA2, CSRP2, PKD2, HLA-A, WDR64, LCN12, NCKAP1L, SLC7A8,
POLD3, KPNA7, FMN1, INO80C, LXN, CCL20, BTG3, MRC2, SLC16A12, RMND5B, SOST, GATA6, CCDC169-SOHLH2, NAA10, CCDC198, POFUT1, MFSD8, KIF2B, FBXL8, THBS2, IGF2BP3, ALPL, HEPH, AEBP1, TMEM218,
RPH3AL, SLFNL1, NUDT9, SSMEM1, SLC35F4, WDR13, ZBTB39, TPRKB, MYH4, RIBC1, CYP2U1, RASL12, ZNF839, SCN9A, DOCK11, MED22, MUC13, CBY2, BCL2L12, PPFIA2, CFAP53, TBCK, DNAAF6, HAS1, MYOF,
ZP1, MBTD1, ARHGEF17, CCR7, IGF2BP2, OR4K1, TWF1, NSD1, GMPR2, VPS37B, TGM5, JARID2, TMEM71, DUOXA2, NIBAN1, ALKBH2, LSM4, CZIB, ARHGAP15, TLR6, POLR3C, PPP1CA, CA5B, DPP3, LPIN3,
ZNF672, MRPL38, RNASE4, CCKBR, SLC60A2, FAM216B, ZNF8, NABP2, ESR2, SIX1, NIPA2, CABP2, GRAP2, OPA3, TXLNB, PCP2, SLC26A6, HYAL3, ADRB2, BCL2L10, PROX2, ADAMTS7, NANP, SLC25A16, ZNF780B,
INAVA, CDCP1, CAVIN3, SLC9A9, NANOS2, GARIN2, ECM1, CBX2, PACRGL, ATP1A1, TMEM139, THYN1, AMFR, MAB21L4, POLR1B, CENPE, NCAN, PI16, KHDRBS1, UBE2B, HTR3B, PRSS36, CACNA1S, C2CD3, FAM78A,
LRRC71, GPR183, CCDC12, TMUB1, RBM20, OTULINL, COXFA4L3, LARP4B, ZNF48, TMEM26, BBLN, ADAMTS15, GSAP, IFNGR2, OAS2, OTUB2, TNFRSF1A, SEMA6B, TM9SF2, LCORL, AP4S1, PCDHB15, CREM, ALOX12, TMEM132D,
GPBAR1, CELA1, USP46, MYLK4, VNN1, MMP23B, ERC1, URB2, SULT2B1, VMP1, COL23A1, DLGAP4, FBN1, FAM178B, ARHGEF18, IER5, ROMO1, ZNF691, DCAF15, RNFT1, SMO, MTERF1, LALBA, BCL6B, ZNF711,
ZNF322, ITIH2, TXK, SMIM3, ALOX12B, SACK1C, TOP1, CD8A, CELA2A, ATP2C2, MRPL52, EIF3A, LCLAT1, WDR62, GNAT3, FGF9, BAX, RMDN3, MGAT4B, CLVS2, PHF5A, STKLD1, CSTA, VPS53, INSM1,
BATF2, ZDHHC16, UBE2D2, MTMR9, RGS14, SSC5D, TMEM140, ASF1B, HSD3B2, SIGMAR1, CPSF3, MUCL3, OVOS2P, PLA2G4B, RSL24D1, SERINC3, SP6, LDLRAP1, PLA2G15, FTSJ1, COPS8, ZNF775, METTL23, RAI2, CD302,
ABCA8, OGG1, CDKAL1, KCNRG, HOXC10, TNNI3K, GALK1, ZNG1A, TMEM102, CTHRC1, CPA2, GDPGP1, IL10RA, CNDP2, FOXR1, GPT, LOC102723545, SLC36A3, ADAD1, POU2AF2, TMEM60, DCPS, AMBRA1, SLC39A4, IDO2,
CSRNP1, LDHC, CFAP298, TAAR2, TXNDC9, METTL13, CCDC8, CMKLR1, THOP1, LCN10, FLJ22184, TBX3, BDKRB2, RGR, CLDN4, MTA2, SORBS2, CERS6, SLC4A10, YJU2B, TIMM29, GLMP, LHX6, GPR39, DNALI1,
FOXK1, WWC1, ZCCHC24, MRPS17, HYCC2, LOXL3, LIMA1, USH1C, DMRT2, SERPINE1, DELE1, GIT1, IFI44L, CACTIN, NAPA, PGD, TRIB1, NHEJ1, DHRS9, CFAP184, GALNT18, SERPINA6, CHD4, SUSD1, SLC7A14,
XPNPEP1, ANKEF1, USP1, MPZL2, TMEM121B, RUNX1T1, OR4B1, ADAMTSL1, RRP36, LUC7L, SLC6A2, ADIPOR1, TMCO4, ETV1, RRM2, CCDC9B, PFDN1, NIBAN2, ARFRP1, PATL1, SPON2, ACKR4, FBXO46, HEATR3, MPIG6B,
ZC3H18, C19orf53
